Set: 15705876-TableS3
Species: Homo sapiens
Database: Harmonizome dataset GeneSigDB Published Gene Signatures
Study: PMID:15705876
Link: http://genesigdb.org/genesigdb/signaturedetail.jsp?signatureId=15705876-TableS3
Set type: PubMedID
Association: gene-PubMedID associations by PubMedID of publication reporting gene signature
Measurement: association by data aggregation

Genes (85):
SERPINB2, ITGB8, ATM, RAD23A, MMP8, NCF1, MAPK14, RPS6KA3, UBE2A, OAS2, KLF6, FES, VHL, ITGA7, MMP11, ST13, IL17RA, PDAP1, HDGF, NOTCH1, PLXNA3, ADAM17, FANCG, GSS, FCER1G,
TIE1, ING1, HINT1, CAMK1, LAT, XRCC6, WNT8B, TAX1BP1, RALB, NFKB2, TRAF3, ZFP36L1, MYD88, CSK, CD82, BCL2A1, MMP9, RPS9, RARA, MAPRE1, LIG1, RHOC, CCNA2, VEGFA, FGF8,
CYTH2, DAPK1, BSG, UPP1, HSPA5, RAD21, ILK, IL1B, MAP2K1, CDC16, JUN, MCL1, PRMT1, ERBB3, CTNNA1, PTBP1, PLAUR, VAV1, NRAS, ANPEP, ST6GAL1, TGFB3, TDG, CDKN1A, STAT1,
IRF1, FGR, TRAM1, PPBP, RAC2, DCTD, ELF1, YWHAZ, IKBKE, CLK3
